Gene set: STIM2
Species: Homo sapiens
Database: Harmonizome dataset Pathway Commons Protein-Protein Interactions
Description: stromal interaction molecule 2. This gene is a member of the stromal interaction molecule (STIM) family and likely arose, along with related family member STIM1, from a common ancestral gene. The encoded protein functions to regulate calcium concentrations in the cytosol and endoplasmic reticulum, and is involved in the activation of plasma membrane Orai Ca(2+) entry channels. This gene initiates translation from a non-AUG (UUG) start site. A signal peptide is cleaved from the resulting protein. Multiple transcript variants result from alternative splicing. [provided by RefSeq, Dec 2009] (NCBI Entrez Gene Database, 57620)
Link: http://www.ncbi.nlm.nih.gov/gene/57620
Set type: interacting protein
Association: protein-protein associations from low-throughput or high-throughput protein-protein interaction data
Measurement: association by data aggregation

Genes (35):
- AGL (amylo-alpha-1,6-glucosidase and 4-alpha-glucanotransferase)
- AMOT (angiomotin)
- BAIAP2L1 (BAR/IMD domain containing adaptor protein 2 like 1)
- CALM1 (calmodulin 1)
- CEP170B (centrosomal protein 170B)
- DFFA (DNA fragmentation factor subunit alpha)
- FANCI (FA complementation group I)
- FLCN (folliculin)
- FNIP1 (folliculin interacting protein 1)
- GFPT1 (glutamine--fructose-6-phosphate transaminase 1)
- GYG1 (glycogenin 1)
- GYS1 (glycogen synthase 1)
- MAP3K15 (mitogen-activated protein kinase kinase kinase 15)
- MAP3K5 (mitogen-activated protein kinase kinase kinase 5)
- MAP3K6 (mitogen-activated protein kinase kinase kinase 6)
- MAST3 (microtubule associated serine/threonine kinase 3)
- MLF2 (myeloid leukemia factor 2)
- NET1 (neuroepithelial cell transforming 1)
- NRF1 (nuclear respiratory factor 1)
- PARS2 (prolyl-tRNA synthetase 2, mitochondrial)
- PIK3CG (phosphatidylinositol-4,5-bisphosphate 3-kinase catalytic subunit gamma)
- PRH2 (proline rich protein HaeIII subfamily 2)
- PRKAA1 (protein kinase AMP-activated catalytic subunit alpha 1)
- PRKAA2 (protein kinase AMP-activated catalytic subunit alpha 2)
- PRKAB2 (protein kinase AMP-activated non-catalytic subunit beta 2)
- PRKAG1 (protein kinase AMP-activated non-catalytic subunit gamma 1)
- PRKAG2 (protein kinase AMP-activated non-catalytic subunit gamma 2)
- PRKDC (protein kinase, DNA-activated, catalytic subunit)
- PRPF40A (pre-mRNA processing factor 40A)
- RB1CC1 (RB1 inducible coiled-coil 1)
- SH3PXD2A (SH3 and PX domains 2A)
- SMC1A (structural maintenance of chromosomes 1A)
- STIM1 (stromal interaction molecule 1)
- UBC (ubiquitin C)
- ULK1 (unc-51 like autophagy activating kinase 1)
